NADP+ nucleosidase activity
Danio rerio, Gene Ontology annotations

Catalysis of the reaction: NADP+ + H2O = ADP-D-ribose 2'-phosphate + nicotinamide + H+.

Identifier: GO:0050135
Synonyms: NADP nucleosidase activity; NADP(+) nucleosidase activity
Parent terms: is a hydrolase activity, hydrolyzing N-glycosyl compounds
Aspect: molecular function
Evidence codes: IEA electronic annotation; ISS sequence or structural similarity

Genes annotated directly (1):
- sarm1 (sterile alpha and TIR motif containing 1): enables, ISS; IEA
